# primary ciliary dyskinesia 7

Organism: Homo sapiens
Source: Rat Genome Database disease ontology annotations
Evidence codes: EXP inferred from experiment; IAGP association of genotype and phenotype; ISS sequence or structural similarity

A primary ciliary dyskinesia that is characterized by autosomal recessive inheritance with chronic respiratory infections, chronic sinusitis, recurrent bronchitis, and pneumonia beginning in infancy or early childhood and has material basis in mutation in the DNAH11 gene on chromosome 7p21.

Genes annotated directly (2):
- DNAH1 (dynein axonemal heavy chain 1): IAGP from ClinVar PMID:25741868
- DNAH11 (dynein axonemal heavy chain 11): EXP from CTD; IAGP from ClinVar; IAGP from OMIM; 11 more

Identifier: DOID:0110605
Synonyms: CILD7; DNAH11-RELATED CONDITION; primary ciliary dyskinesia 7 with or without situs inversus
Parent terms: is a primary ciliary dyskinesia
